Organism: Rattus norvegicus
Source: Gene Ontology annotations
Aspect: biological process
Evidence codes: IEA electronic annotation; ISO sequence orthology; ISS sequence or structural similarity

Genes annotated directly (8):
- Dctn1 (dynactin subunit 1): involved in, ISS; ISO
- Git1 (GIT ArfGAP 1): involved in, ISS; IEA; ISO
- Hspa1b (heat shock protein family A (Hsp70) member 1B): involved in, ISS; ISO
- Hspa1a (heat shock protein family A (Hsp70) member 1A): involved in, ISS; ISO
- Pak1 (p21 (RAC1) activated kinase 1): involved in, ISS; IEA; ISO
- Mecp2 (methyl CpG binding protein 2): involved in, ISO
- Ckap5 (cytoskeleton associated protein 5): involved in, IEA; ISO
- Pde4dip (phosphodiesterase 4D interacting protein): involved in, ISO

GO term: positive regulation of microtubule nucleation
Any process that increases the rate, frequency or extent of microtubule nucleation. Microtubule nucleation is the 'de novo' formation of a microtubule, in which tubulin heterodimers form metastable oligomeric aggregates, some of which go on to support formation of a complete microtubule. Microtubule nucleation usually occurs from a specific site within a cell.
Identifier: GO:0090063
Parent terms: is a regulation of microtubule nucleation; is a positive regulation of microtubule polymerization
Regulates: positively regulates microtubule nucleation
